DNA synthesis involved in mitotic DNA replication
Macaca mulatta, Gene Ontology annotations

Any DNA biosynthetic process that is involved in mitotic DNA replication.

Identifier: GO:1904860
Synonyms: DNA anabolism involved in DNA replication involved in S phase involved in mitotic cell cycle; DNA anabolism involved in DNA replication involved in S-phase involved in mitotic cell cycle; DNA anabolism involved in mitotic cell cycle DNA replication; DNA anabolism involved in mitotic DNA replication; DNA anabolism involved in mitotic nuclear cell cycle DNA replication; DNA biosynthesis involved in DNA replication involved in S phase involved in mitotic cell cycle
Parent terms: is a DNA synthesis involved in DNA replication; is a mitotic cell cycle process; part of mitotic DNA replication
Aspect: biological process
Evidence codes: IEA electronic annotation

Genes annotated directly (1):
- TK1 (thymidine kinase 1): involved in, IEA
